GO Cellular Component Annotations 2025
Organism: Homo sapiens
Source: Harmonizome
curated annotations of genes with cellular components

mRNA cap methyltransferase RNMT:RAMAC complex: RAMAC, RNMT
isocitrate dehydrogenase complex (NAD+): IDH3A, IDH3B, IDH3G
H3 histone acetyltransferase complex: BRD1, BRPF3, ING5, KAT6A, KAT6B, MEAF6
  A multisubunit complex that catalyzes the acetylation of histone H3. (Gene Ontology, GO_0070775)
platelet dense granule membrane: ABCC4, CD63, ITPR1, LAMP2, RAB27B, SELENOP
  The lipid bilayer surrounding the platelet dense granule. (Gene Ontology, GO_0031088)
cyclin A1-CDK1 complex: CCNA1, CDK1
cytoskeleton of presynaptic active zone: BSN, PCLO
cyclin K-CDK12 complex: CCNK, CDK12
  A protein complex consisting of cyclin Kand cyclin-dependent kinase 12 (CDK12). Cyclins are characterized by periodicity in protein abundance throughout the cell cycle. Cyclin-dependent kinases represent a family of serine/threonine protein kinases that become active upon binding to a cyclin regulatory partner. (Gene Ontology, GO_0002944)
insulin-like growth factor ternary complex: IGF1, IGFALS, IGFBP3, IGFBP5
  A complex of three proteins, which in animals is approximately 150kDa and consists of the insulin-like growth factor (IGF), the insulin-like growth factor binding protein-3 (IGFBP-3), or -5 (IGFBP-5) and an acid-labile subunit (ALS). The complex plays a role in growth and development. (Gene Ontology, GO_0042567)
integrin alpha10-beta1 complex: ITGA10, ITGB1
  An integrin complex that comprises one alpha10 subunit and one beta1 subunit. (Gene Ontology, GO_0034680)
integrin alphav-beta5 complex: ITGAV, ITGB5
  An integrin complex that comprises one alphav subunit and one beta5 subunit. (Gene Ontology, GO_0034684)
epididymosome: PPFIA3
transcription factor TFIIIB complex: BDP1, BRF1, BRF2
  A transcription factor complex that is involved in regulating transcription from RNA polymerase III (Pol III) promoters. TFIIIB contains the TATA-binding protein (TBP) and two Pol III-specific proteins, B'' and BRF. (Gene Ontology, GO_0000126)
Noc2p-Noc3p complex: NOC2L
integrin alphav-beta6 complex: ITGAV, ITGB6
  An integrin complex that comprises one alphav subunit and one beta6 subunit. (Gene Ontology, GO_0034685)
macropinosome membrane: CX3CR1, DNAJC5
BMP receptor complex: ACVR1, ACVRL1, BMP2, HJV
  A protein complex that acts as a receptor for bone morphogenetic proteins (BMPs); a homo- or heterodimer of type I and/or type II BMP receptor subunits. (Gene Ontology, GO_0070724)
integrin alphav-beta1 complex: ITGAV, ITGB1
  An integrin complex that comprises one alphav subunit and one beta1 subunit. (Gene Ontology, GO_0034682)
protein kinase 5 complex: CDK5, CDK5R1, CDK5R2
transcription factor TFIIE complex: GTF2E1, GTF2E2
  A transcription factor which in humans consists of a complex of two alpha and two beta chains. Recruits TFIIH to the initiation complex and helps activate both RNA polymerase II and TFIIH. (Gene Ontology, GO_0005673)
integrin alphav-beta3 complex: ITGAV, ITGB3
  An integrin complex that comprises one alphav subunit and one beta3 subunit. (Gene Ontology, GO_0034683)
integrin alphav-beta8 complex: ITGAV, ITGB8
  An integrin complex that comprises one alphav subunit and one beta8 subunit. (Gene Ontology, GO_0034686)
post-spliceosomal complex: ISY1-RAB43, PRPF18
  A spliceosomal complex that is formed following the second splicing event and contains the spliced product, the excised intron, and three snRNPs, including U5. (Gene Ontology, GO_0071020)
deuterosome: CCDC78, CDC20B, CEP152, DEUP1, PLK4, SASS6
  A spherical, electron dense, cytoplasmic structure that is involved in de novo assembly of centrioles. (Gene Ontology, GO_0098536)
integrin alphaIIb-beta3 complex: ITGA2B, ITGB3
  An integrin complex that comprises one alphaIIb subunit and one beta3 subunit. (Gene Ontology, GO_0070442)
Noc4p-Nop14p complex: NOC4L, NOP14
  A heterodimer associated with precursors of the eukaryotic small ribosomal subunit, including the 90S preribosome; involved in small subunit biogenesis. (Gene Ontology, GO_0030692)
Noc1p-Noc2p complex: NOC2L
  A heterodimer associated with 90S and 66S preribosomes. Predominantly, but not exclusively, nucleolar; involved in ribosomal large subunit biogenesis. (Gene Ontology, GO_0030690)
eukaryotic 43S preinitiation complex: DHX29, EIF1, EIF1AX, EIF1B, EIF3H
  A protein complex composed of the 40S ribosomal subunit plus eIF1A, eIF3, and eIF2-GTP-bound methionyl-initiator methionine tRNA. (Gene Ontology, GO_0016282)
postsynaptic intermediate filament cytoskeleton: INA, NEFL, NEFM
integrin alpha4-beta7 complex: ITGA4, ITGB7
  An integrin complex that comprises one alpha4 subunit and one beta7 subunit. (Gene Ontology, GO_0034669)
integrin alpha9-beta1 complex: ITGA9, ITGB1
  An integrin complex that comprises one alpha9 subunit and one beta1 subunit. (Gene Ontology, GO_0034679)
